ENPP2 (Homo sapiens): relations recorded in curated interaction databases

ENPP2 interacts with ATF2 (BIND) [PMID 15546613]; CHUK (BIND) [PMID 15808510]; CTNNB1 (BIND) [PMID 15592430]; DYRK1A (IntAct) [PMID 35914814]; E2F1 (BIND) [PMID 11799067, 15706352]; E2F2 (BIND) [PMID 15706352]; E2F3 (BIND) [PMID 15706352]; E2F4 (BIND) [PMID 11799067, 15525513, 15706352, 15782160]; ERBB2 (BIND) [PMID 15380516]; ESR1 (BIND) [PMID 15808510]; FUBP1 (BIND) [PMID 15502847]; H2BC9 (IntAct/BioGRID) [PMID 30021884]; H4C1 (BIND) [PMID 15765097]; H4C11 (BIND) [PMID 15765097]; H4C12 (BIND) [PMID 15765097]; H4C13 (BIND) [PMID 15765097]; H4C14 (BIND) [PMID 15765097]; H4C15 (BIND) [PMID 15765097]; H4C16 (BIND) [PMID 15765097]; H4C2 (BIND) [PMID 15765097]; H4C3 (BIND) [PMID 15765097]; H4C4 (BIND) [PMID 15765097]; H4C5 (BIND) [PMID 15765097]; H4C6 (BIND) [PMID 15765097]; H4C8 (BIND) [PMID 15765097].
ENPP2 interacts with H4C9 (BIND) [PMID 15765097]; HDAC1 (BIND) [PMID 15674334]; HSPB1 (IntAct/BioGRID) [PMID 25277244]; IFI35 (BIND) [PMID 15380516]; ITGB4 (BioGRID) [PMID 21696367]; JUN (BIND) [PMID 15546613]; LCOR (IntAct) [PMID 35914814]; LPAR1 (BioGRID) [PMID 21696367]; MYC (BIND) [PMID 15856024]; NCOA3 (BIND) [PMID 15808510]; NFATC2 (BIND) [PMID 15897878]; ORC2 (BIND) [PMID 15910003]; POLR2A (BIND) [PMID 15808510, 15899964]; PRKCD (BIND) [PMID 12805378]; RARA (BIND) [PMID 12805378]; RBL2 (BIND) [PMID 15525513]; REST (BIND) [PMID 15035981]; SMARCA4 (BIND) [PMID 15035981]; SMARCC2 (BIND) [PMID 15035981]; SP1 (BIND) [PMID 15674334]; TAF1 (BIND) [PMID 15899964]; TCF7L2 (BIND) [PMID 16007074]; TP53 (BIND) [PMID 14623878, 15607964, 15674334]; XRCC5 (BIND) [PMID 15910003]; ZBTB17 (BIND) [PMID 15856024].
ENPP2 interacts with ZNF236 (BIND) [PMID 15897878].